Organism: Homo sapiens
Source: Harmonizome dataset GlyGen Glycosylated Proteins
Set type: glycan
Association: protein-ligand (chemical) associations curated from protein association studies
Measurement: association by literature curation

Genes (7):
IGHG3, MUC1, MUC2, MUC4, MUC5AC, MUC5B, PRG4

Gene list: G49582PC
Link: https://glygen.org/glycan/G49582PC
